Organism: Homo sapiens
Source: miEAA, miRWalk Pathways mature

microRNAs (28):
- hsa-let-7f-5p
- hsa-miR-1-3p
- hsa-miR-100-5p
- hsa-miR-106a-5p
- hsa-miR-122-5p
- hsa-miR-124-3p
- hsa-miR-125b-5p
- hsa-miR-142-3p
- hsa-miR-148b-3p
- hsa-miR-155-5p
- hsa-miR-16-5p
- hsa-miR-181a-5p
- hsa-miR-191-5p
- hsa-miR-192-5p
- hsa-miR-193b-3p
- hsa-miR-199a-5p
- hsa-miR-19b-3p
- hsa-miR-215-5p
- hsa-miR-221-3p
- hsa-miR-26b-5p
- hsa-miR-27b-3p
- hsa-miR-296-3p
- hsa-miR-335-5p
- hsa-miR-340-5p
- hsa-miR-422a
- hsa-miR-874-3p
- hsa-miR-92a-3p
- hsa-miR-98-5p

microRNA set: hsa00140 Steroid hormone biosynthesis
